DrugBank Drug Targets
Organism: Homo sapiens
Source: Harmonizome
Sets of proteins targeted by drugs by manual literature curation

Fontolizumab: IFNG
Nandrolone phenpropionate: AR, CYP19A1
  A 3-phenylpropionate ester that has formula C27H34O3. (Chemical Entities of Biological Interest Ontology, CHEBI_7468)
AN2728: PDE4A, PDE4B, PDE4C, PDE4D
Menotropins: FSHR, LHCGR
gabapentin enacarbil: SLC5A6, SLC5A8
  A carbamate ester that is the N-[1-(isobutyryloxy)ethoxy]carbonyl derivative of [1-(aminomethyl)cyclohexyl]acetic acid. The prodrug for gabapentin, used for treatment of neuropathic pain and restless legs syndrome. (Chemical Entities of Biological Interest Ontology, CHEBI_68840)
LX1031: TPH1
Leptin: LEPR
2-Methoxyestradiol: COMT, CYP19A1, CYP1A1, CYP1B1, HIF1A, SHBG
TD-2749: HTR4
Thioproline: ANXA5
  A sulfur-containing amino acid that is proline in which the methylene group at position 4 is replaced by a sulfur atom. (Chemical Entities of Biological Interest Ontology, CHEBI_64564)
Amrinone: PDE3A, PDE4B, TNF
(6r,1'r,2's)-5,6,7,8 Tetrahydrobiopterin: NOS1, NOS2, NOS3, PAH
6-CHLORO-3-(3-METHYLISOXAZOL-5-YL)-4-PHENYLQUINOLIN-2(1H)-ONE: CSF1R
Azilsartan medoxomil: AGTR1
  A carboxylic ester obtained by formal condensation of the carboxy group of azilsartan with the hydroxy group of 4-(hydroxymethyl)-5-methyl-1,3-dioxol-2-one. A prodrug for azilsartan, it is used for treatment of hypertension. (Chemical Entities of Biological Interest Ontology, CHEBI_68845)
Naphthalen-1-Yl-Acetic Acid: SKP1
  A naphthylacetic acid substituted by a carboxymethyl group at position 1. (Chemical Entities of Biological Interest Ontology, CHEBI_32918)
Pegaptanib: NRP1
Azithromycin: ABCB1, CYP1A2, CYP2A6, CYP3A4
  A macrolide antibiotic useful for the treatment of bacterial infections. (Chemical Entities of Biological Interest Ontology, CHEBI_2955)
Abacavir: ADH6, ADK, UGT1A1
2'-Deoxycytidine: DCK, TK2
Medrysone: NR3C1, SERPINA6
CRA_1802: PRSS1
(2S)-2-(4-ethylphenoxy)-3-phenylpropanoic acid: PPARG
Phylloquinone: BGLAP, GGCX
  A member of the class of phylloquinones that consists of 1,4-naphthoquinone having methyl and phytyl groups at positions 2 and 3 respectively. The parent of the class of phylloquinones. (Chemical Entities of Biological Interest Ontology, CHEBI_18067)
Eniluracil: AOX1, DPYD, XDH
6s-5,6,7,8-Tetrahydrobiopterin: NOS3
Calcitriol: CYP24A1, CYP3A4, VDR
  A hydroxycalciol that is calcidiol in which the pro-S hydrogen of calcidiol is replaced by a hydroxy group. It is the active form of vitamin D3, produced fom calciol via hydoxylation in the liver to form calcidiol, which is subsequently oxidised in the kidney to give calcitriol. (Chemical Entities of Biological Interest Ontology, CHEBI_17823)
Geran-8-Yl Geran: GDI1
N'-Pyridoxyl-Lysine-5'-Monophosphate: AGXT, KYAT1, ODC1, PYGM
Mimosine: CCL2, SHMT1, TYR
Elacridar: ABCB1, ABCG2, SLCO1B1
